# TG(24:0/20:5(5Z,8Z,11Z,14Z,17Z)/20:5(5Z,8Z,11Z,14Z,17Z))

Organism: Homo sapiens
Source: Harmonizome dataset HMDB Metabolites of Enzymes
Set type: metabolite
Association: protein-metabolite associations by manual literature curation
Measurement: association by literature curation

Genes (34):
CD36, CPT1A, PNPLA3, CPT1B, APOA4, P4HB, CETP, APOA1, APOB, APOE, MGLL, MOGAT1, DGAT1, DGAT2, LIPC, MTTP, CEL, PNLIPRP2, APOA5, PLB1, SLC27A1, LIPG, LIPA, LPL, PNLIP,
PNLIPRP1, CES1, PNPLA4, LIPF, MOGAT2, CPT2, LIPE, MOGAT3, APOC3

Link: http://www.hmdb.ca/metabolites/HMDB47649
